Usp7 (ubiquitin specific peptidase 7)
Mus musculus, TFLink, small- and large-scale evidence

Targets (3):
Zbtb8os, Smco2, Rbbp4
